Organism: Homo sapiens
Source: Harmonizome dataset DisGeNET Gene-Disease Associations
Set type: disease
Association: gene-disease associations curated from genetic association studies
Measurement: genetic association by data aggregation from genome-wide association and other genetic association studies

Genes (76):
TGFB1, F12, TEK, FOXM1, NSUN5, TNF, KDR, GSTP1, GJB1, CYP2E1, CDH1, RASA1, CTNNB1, HNRNPU, MET, CYP1A2, BCL2L1, CA3, ENO2, NAA25, BBC3, MPEG1, SOX4, CTNND1, MFGE8,
CD63, SOCS1, TSC22D1, FAS, CYP2C8, NOP2, MAPK1, TGFA, IKBKG, CYP3A5, CYP2A7, PPAT, GLUL, SPP1, NR1I3, AFP, TP53, RGN, SLC31A1, ALAS2, TK1, KRAS, HRAS, GRP, PML,
HGF, CP, BAK1, TNFRSF10B, IGSF1, APOA4, CCNDBP1, MMP2, STAT3, CYP2F1, CXCL9, RB1, MAPK3, CCND1, MYC, BRD8, SQLE, APOC2, BCL2, IL6, ATP7A, CCL20, JAK2, ATP7B, RRAS2,
PRDX1

Set: Hepatoma, Novikoff
Link: https://www.disgenet.org/browser/0/1/0/C0019208
